Thoracic Vertebral Fusion MP:0004623
Mus musculus, Enrichr library MGI Mammalian Phenotype Level 4 2024

Set type: genes associated with a phenotype
Resource: http://www.informatics.jax.org/

Genes (12):
- Axin1 (axin 1)
- Bmal1 (basic helix-loop-helix ARNT like 1)
- Bmp4 (bone morphogenetic protein 4)
- Cacna1s (calcium channel, voltage-dependent, L type, alpha 1S subunit)
- Dmrt2 (doublesex and mab-3 related transcription factor 2)
- Flnb (filamin, beta)
- Myf5 (myogenic factor 5)
- Ndc1 (NDC1 transmembrane nucleoporin)
- Nrarp (Notch-regulated ankyrin repeat protein)
- Slc35a3 (solute carrier family 35 (UDP-N-acetylglucosamine (UDP-GlcNAc) transporter), member 3)
- T (brachyury, T-box transcription factor T)
- Wbp11 (WW domain binding protein 11)
